GO term: insulin-like growth factor ternary complex
Species: Canis lupus familiaris
Database: Gene Ontology annotations
Description: A complex of three proteins, which in animals is approximately 150kDa and consists of the insulin-like growth factor (IGF), the insulin-like growth factor binding protein-3 (IGFBP-3), or -5 (IGFBP-5) and an acid-labile subunit (ALS). The complex plays a role in growth and development.
Identifier: GO:0042567
Synonyms: IGF ternary complex
Parent terms: is a insulin-like growth factor binding protein complex
Aspect: cellular component
Evidence codes: IEA electronic annotation

Genes annotated directly (2):
- IGFALS (insulin like growth factor binding protein acid labile subunit): part of, IEA
- IGFBP3 (insulin like growth factor binding protein 3): part of, IEA
